# hsa-miR-450a-5p (part 2 of 2)

Organism: Homo sapiens
Source: DIANA-TarBase v9

Targets supported by RNA-Seq, continued:
PCDHA13, LYRM1, TRA2B, IDUA, EIF4E, MKLN1, SLC16A5, FHL3, IGF2BP2, C19orf84, DDI2, SNX16, PGA3, FAM3C, TIMM21, TAGLN, CRLF1, ASPHD1, ACTL8, CFAP300, CNIH2, NR2F6, RTN4, ZNF625-ZNF20, MTIF2,
PHLDA3, LRRC58, RIPOR3, CARF, FUS, RIN1, MLEC, MFN1, HDAC4, COL23A1, MRC2, ASCC1, MBD5, INPPL1, TBC1D17, RTBDN, NGFR, SIK1, PHC1, KLHL5, TLE6, INSL3, SLC2A11, B4GALT1, TFPI2,
IFIT2, SPIRE2, MNAT1, TRAF7, MARVELD1, H2BC8, SH3YL1, LRRC24, TAF1A, PELO, SPDYE9, ANKRD24, IQSEC2, F8, SNX7, SMN1, TPGS1, CMTM1, CSTB, GPHRA, SLC35G2, MBTD1, BMPR1A, KCNK6, LTK,
PDS5B, H3C7, METTL27, FTL, PSMC4, FOXL2, GLRX2, SPIRE1, KLF2, RCC1L, MEX3C, HAUS1, UNC13C, ZNF398, AMN1, SLC16A13, TAS2R20, BMERB1, SYNGAP1, CLDND2, DPH6, TMEM158, SNAPC1, ERVH48-1, BPNT2,
NCBP2, GSTM1, KCTD18, NCOA3, SCTR, MSH2, TRIM46, MBL2, UEVLD, CRYBB2, RNLS, SENP5, CFL1, PRPH2, SETD9, STARD4, MYADM, ZNF639, PARP11, CCM2, CCR1, SLC12A5, PCDHB16, SIX4, DIXDC1,
EIF4B, POU3F4, NIPAL1, GAREM2, ERBB4, LRRC19, SLC5A9, ADGRB1, ZNF814, DCPS, STK24, CCDC88B, CDKN1B, KCNV2, AGAP2, SPRED1, ZNF98, NMRAL1, ZFAND5, FGD6, SUCO, ARPP19, TAF10, CLIC1, ZBTB7B,
ARF3, ME2, PLPP5, LCA5L, HOXB9, SAXO2, UNC79, C17orf67, TNNC1, CACNA2D1, PCDHGB3, OBSL1, H2AC21, BAIAP2, XXYLT1, TPR, NFKBID, PTGR1, PCSK7, SPSB2, PDZK1, ZNF280D, F2RL2, PLCD1, LIMS2,
GPR4, CALCRL, UXS1, IGFLR1, STRN, SALL4, TERT, NFIX, BCAS3, DOCK1, ALKBH6, SDC4, CNOT12, ANKIB1, RC3H1, CMC1, SYDE2, IFIT3, VPS4B, KIAA0753, HSPA8, TFR2, P4HA1, ZCCHC7, TCIRG1,
PLAA, FILIP1, RNF146, ZNF124, CRY2, IDE, SOCS5, MAP2K6, FGF1, NOL4L, SOCS2, TM4SF19, ARHGAP11B, SLC25A35, NFE2, CHD9, HMGN3, PRRX2, ZNF692, TENT5B, SNCG, S100A11, PLOD1, HTR1F, CSGALNACT1,
S100A13, RBPMS2, SLC2A3, ABCD2, DNAI4, CXXC1, EXOSC3, PCDH15, CRABP2, PPWD1, MDH1B, GOPC, FREM2, NAALAD2, NRM, CEP57, PPM1D, SERPINB9, SLC35A1, ARMCX2, TPM3, ZNF597, H2BC10, TEX19, G6PC3,
SESN2, ZNF667, KLHDC1, SLC41A1, FIZ1, WDR35, TTC8, PSMD5, AMIGO2, NPIPB11, USP45, SNX32, FAM86B1, COQ8B, H2AC14, C1orf54, ETV5, EPC2, NLRP11, DACT3, LPCAT3, SPAG7, SLC66A1, GTF2A1, PPP2R5A,
ANKRD30B, PHPT1, IER2, MLH1, CDC42EP5, GADD45B, ZNF362, GNAQ, HGSNAT, CARNMT1, RPL22, POLI, TUG1, STOX1, CHMP1B, RELB, RGS16, ARRDC3, AKT1, SLC8A2, PCDHA12, ELOVL6, ZFP82, PER1, PPP1R3D,
FZD3, SRF, STK11IP, ENSG00000283563, TGM4, HPSE2, ARHGAP1, ATP5MG, ATAD2B, NUDT6, CREB3, FLNC, WDR17, RPS27A, WWC3, ATP5F1A, CCDC144A, ELOVL5, RABEP2, PRRT3, OCIAD1, LTBP4, SLC25A6, ZNF33B, PLAU,
NEK11, LRRC56, MAGEH1, RMDN2, TNNT2, RPL36AL, KLHL20, B3GALNT1, SMAD2, CNFN, TRPM3, PITPNM1, TMEFF2, PCDHGA1, ENO3, KCNK10, PHF21B, HFE, NDUFB5, CRIP2, MAFF, CLDN6, CUL7, DOLK, ANO3,
PLA2G3, PRKCH, SHC4, JAK2, SEZ6L2, VMP1, TMEM267, MGAT3, KCNJ4, IL1RAPL2, NAA40, ORAI3, PCDHB10, ESPN, CCDC80, DUT, NMD3, JAK3, SOCS3, SMIM1, FH, RAB11B, RPS6KA4, ZFX, PRAP1,
ZBTB1, FBXL7, MIPOL1, SURF1, PCDHB8, NUAK2, PODNL1, DLG1, PHF13, TCIM, MFSD1, H2AC8, STAC2, RUNDC3A, AQP7, EHBP1L1, MAP3K20, TPBG, GPR65, SPRED3, CPED1, FNIP1, SETMAR, HAPLN4, APOBEC3B,
MGAT1, SLC6A14, RXRA, BCAM, ALG2, SLC6A9, NIPA1, SHROOM3, UGT3A2, LPP, ZNF471, ORMDL1, SPCS3, DCAF6, MDGA1, BBLN, QSOX2, CC2D2A, WIF1, IDO2, CLHC1, FZD2, PITPNC1, ZNF654, SKA2,
TEAD1, GORAB, PHF21A, NUTM2D, GOLGA8M, SPATC1, GPR3, SEMA6D, H2BC6, ALDH1L2, CENPK, VASH2, DNAJA1, SLC25A22, PCDHB13, ADGRL4, PRIM1, LRRC74BNL, SH3RF2, SPOCK2, GALNT4, DNAH5, PIP4P2, ZNF627, PSRC1,
HMGA1, PUS3, MRPL33, FANCG, LMO3, GULP1, RMI1, SLC30A9, MUC15, LRRC74B, CYP2U1, B3GALT2, EIF2S3, DNAJC27, ZNF606, RDX, RAB34, OPN3, NLRP2, SYNE4, CACNG7, CYBRD1, C9orf43, MAPKAPK2, WWTR1,
SLC30A8, TXNDC12, COX7A2L, JAM3, HSD17B1, RXYLT1, SNAPC2, PTGS2, RHOF, TMEM41B, POGLUT3, QSER1, CCDC121, CHST14, LRRC41, C11orf87, ZCCHC2, DZANK1, SSC5D, NBPF20, SMG7, CCDC148, ZDHHC12, AARS1, SRPK2,
KANK4, PPP1R18, CEP78, PPA2, PEX39, EIF5A2, PCLAF, KDM5B, CLEC11A, ZNF827, H3-4, INPP4B, CLCN2, COQ10B, TFAP2A, SERP1, CEP76, TTC27, MZT2B, USP13, ADAMTS3, CNDP2, TP53INP1, ZNF880, IL21R,
POU1F1, CDC50B, HDGF, CBFB, ZNF382, VCF1, ZMYM3, PRAME, STRA6, CT83, MOB1B, PLSCR3, TSKU, NQO1, THOC7, TUBB8B, ZBTB5, CXCL11, BAG1, LAPTM4A, DLX1, MIDEAS, LMF1, HRC, HEATR4,
PTPN6, ACHE, MNMIP1, PCDHGA9, RIOX1, CDC42SE2, NPHP4, IDH1, SERTAD1, DUSP2, EIF2S2, CLDN11, CHRNA9, ZRANB3, ZNF528, TNFAIP2, LRRTM4, ASB3, TFPI, XPC, CBX8, HCAR2, YARS1, PAQR7, CCNB3,
RGS12, ZNF347, FRRS1, CLTA, MAP2, CCN1, IDNK, APEH, NUCLEOLIN, DPM3, TNFRSF10C, ADPRM, SPPL2A, MTREX, TCF15, SLC35F6, ICA1L, ARMCX6, ZIC1, ZNF605, EML5, OPLAH, CAMSAP1, DUSP6, NR4A1,
PTK6, CHMP2B, PI15, SLC25A21, PPP1CB, ZC3H11C, NOTCH3, SIX2, NACC2, GEN1, SCAF11, PLEKHN1, RHBDF1, TMX2, GPM6A, ATXN2L, EIF2S3B, DRAM1, TJP3, MCL1, BNIP3, AGPAT5, CDH10, ABCC6, SPATA6,
ISG15, ZNF30, NUDCD1, FOS, SPRY4, PANK1, GPATCH2, FKBP9, NOL3, TDRP, KDM6B, MPPE1, KRT16, CCDC74A, ACAP2, PKP4, HEBP1, IMMP2L, SPATS2, ZNF197, PPIL6, NREP, SP6, POFUT4, RHBDD2,
STYXL1, DGAT2, ZNF709, ZNF470, SULF1, ZNF85, TRPM4, CUL4A, FLRT1, ZCCHC8, TNNT1, RPL35A, ATP9B, ZBTB37, RPL3, NTN3, TMEM138, CTSZ, SEMA3A, LMAN1, SLC51A, ZNF440, ZNF835, SUGT1, PCDHB3,
FAM20B, GLRA3, DDAH2, HOXB6, NIPA2, NAA35, MCFD2, SYCP2, PPFIA3, FADS1, HPS3, ZNF551, S100A1, SERPING1, PTCD2, NAP1L3, HOXB5, MEF2D, KCTD15, ZNF865, ERF, ARLN, TPP2, GSG1, TPM2,
COL11A1, PGAP4, TM9SF3, NES, SATB1, TRAPPC3L, CTNNAL1, ZKSCAN7, C2orf81, CDH6, SRXN1, SNURF, RTN2, SDC1, IRAK3, NFXL1, CBFA2T2, ARHGAP4, PTPN14, SOX18, IFIT5, TPM1, BAHD1, KLHL3, ELOVL3,
SLC30A1, RPEL1, ID1, PCDHGA6, CYP2E1, PCYT1A, CD248, RDH14, SLC39A1, CTDP1, PPP3R2, DDX41, COL5A2, CABCOCO1, TSPEAR, MYL7, CLXN, MLH3, BAZ1B, ARPC4, FABP3, PRKCI, GPN1, CCDC102A, KCNA7,
POTEM, CHST3, RAB2A, NOS3, WDFY1, CCDC160, DHPS, TRAM1L1, SIX5, KIRREL2, MTMR11, RNF2, DTX3, PTCH2, RRAS, FBXO43, PUM3, EFEMP2, EGR3, LAMA5, SPATA17, TMEM87B, STXBP1, CNGA1, MRPS12,
ZNF846, MAP3K14, ABCB6, MBD2, ZNF134, GABBR1, FGF18, GPHRB, SLC17A7, HIF1A, PRH1, KLHDC9, FBLIM1, HABP4, PRP4K, PDCD10, RSPH1, GLT8D2, NUMA1, MTCL2, HAGHL, NRSN2, PAFAH1B3, RHBDF2, ABRAXAS1,
PGA4, NPL, ADGRE5, SF3B4, LMO4, CLIP3, ITGA1, USP40, PYGM, TNNI3, ITGB5, DNAJC25, CDK3, ENOSF1, INTS6, EBPL, FAM185A, C1orf56, CREB3L1, PCDHA3, PSME2, PHACTR2, SNPH, SYDE1, GCSH,
GPC1, HRH3, CISD2, PANO1, NTF4, CACNB3, PSIP1, TSPAN4, STYX, MYO7A, KANK2, PCDHB9, NT5C2, KRCC1, FBLN1, FBXW4, ITPKC, NR2C1, FLVCR2, CAVIN2, HNRNPH3, PPP2R3A, CRTAP, ADGRA3, KLF8,
CPEB1, NLGN3, ZNF780A, FZD8, SLC35D2, DDR2, AZU1, C6orf47, ZNF800, STK10, RAB22A, ZNF708, UAP1L1, PPP4R1, KCNJ12, CIMAP1D, RTN4RL1, PGBD2, GXYLT2, SLITRK4, RASSF3, FBXO2, HOXC10, H3C3, B3GALT4,
PNMA3, NCBP2AS2, RAB3A, FNDC5, ADAM8, SPMIP1, COX18, RYK, VCP, MEOX1, CHFR, ATP8B2, RASSF8, LMNB1, CTDSPL2, DCN, LMTK3, LPIN3, KIF13A, CNPY4, GOLGA8A, TMA7, TRPV4, CHGA, WBP4,
KRABD5, UFM1, PMVK, CTF1, ARSI, ARID4A, NUDT4B, FLNA, ASAH1, SPAG16, ZNF141, EML2, RAPGEF1, PCBP4, PPM1B, JPH2, PRR12, TMEM209, FAM78A, PDIA6, JDP2, THNSL2, TRIOBP, GXYLT1, LPIN1,
TGFB2, VTN, ZNF84, ZSWIM9, PCDHGA12, DPYD, FAM111B, MRPS27, HHIP, RHOQ, TYRP1, TBC1D5, SEPTIN10, INA, ZNF354B, TWSG1, H2BC3, SMARCD3, METRN, RFXANK, KLF10, ALKBH2, BOC, DDB2, ID3,
HSPA5, CHP1, RASGRP2, CFAP44, FGF11, DPP7, CIBAR1, POU4F2, PABPC5, H6PD, BET1L, TRNT1, NFKBIA, CELSR3, FCGBP, IGLON5, EFR3B, ZSCAN10, BIN1, ZNF672, ZNF669, SEMA3B, AGT, OVCA2, CBLB,
TMEM169, PIDD1, BORCS8-MEF2B, IQCE, PCDHGA7, RPL7, MYOM1, ZNF354C, GTF2IRD2, NRG1, FKBP14, GCNT2, FEZ2, CRIP1, ZNG1E, ZP3, EPOR, ACYP2, GSTT2B, MRAS, VAMP8, INPP5F, PLAC9, DICER1, SELENOI,
SLC66A3, PNPLA6, ASB13, SUOX, CD151, CAPZB, FLG2, SMYD3, MVP, HAUS4, LACTB2, FSCN1, KCNAB3, PFKM, PCDHGC4, SCCPDH, TEAD3, HES7, ECH1, INHBE, H1-3, DNAJC25-GNG10, DPY19L4, ACTL6A, TMEM94,
PEX13, ZNF90, EFHC2, RANBP17, LMOD1, DMD, FAM227B, S100A4, PRKACB, SMURF1, ZNF425, ACOT11, SHFL, KCNC3, CACNA1B, OXA1L, OR2AG1, SMCHD1, SCN7A, ZNF492, CGREF1, PRKAR1A, GET3, DDX59, ITM2A,
HOXC6, PTH1R, GTF2IRD2B, ADGRF5, ATCAY, ALG5, PRX, ZNF32, GPR75, MEIS3, NUDT8, CCR3, XKR5, ORC4, RYR2, FAM89B, CAMK2N2, SGCA, IARS2, GNE, TMBIM1, PCDH10, PRDM11, S100PBP, NR1H2,
GCG, DHX29, TIMP1, RUSC2, NR6A1, C2orf69, IQCK, SLC34A2, SH3BP1, ELFN1, NECTIN1, PCM1, PLD3, PPP2R3B, TTC21B, INAFM1, DTWD1, OARD1, NPM1, FOLH1, PDZD4, KCTD20, F12, ERLIN1, SLC25A29,
LIN7C, LRP4, DLG2, CTDNEP1, DRC8, ZNF407, TMEM168, SCIN, SCN3A, THRAP3, CD37, ANKRD34A, SPOCD1, GPR84, LAMB2, DSTN, MAPKBP1, BCAS1, DAZAP2, UBE2R2, ANKRD40, RSRC1, DOK4, PIMREG, WNT16,
FOXRED1, CPS1, RAD50, GAS2L1, GRAMD2A, IER3IP1, BAIAP2L1, FAM167A, TMSB15A, TBX2, CORIN, ZNF283, ATRAID, DKKL1, COL26A1, ZNF107, MLANA, PCDHGB7, NAALADL2, TRIM13, THAP8, DPY19L2, TBL1XR1, SERTAD3, ELK3,
TGFB1I1, SYNE1, RNF170, GREB1L, THADA, CYSLTR2, USP51, SLC9B2, DMPK, SEMA3D, TOMM5, GPC5, SYPL1, ORAI2, ZMAT3, PCDHA5, HDAC7, KIF1C, TLN2, AHCTF1, UHRF2, FBXO17, SEZ6, ZNF442, ARSD,
SART1, RBMS3, PRDM5, NUDT2, HACL2, LENEP, FBLN2, GIPC1, GFPT1, PABPC4L, SPDYE3, ADGRF1, MDM4, CBX5, MSANTD2, EMILIN1, SIDT2, PCDH11X, ZFTA, HRNR, GCHFR, PTPRH, CCSER1, POLR1E, PIKFYVE,
DECR1, ZFP36L2, CD40, SOAT1, SMIM3, TBCC, TMEM120A, SLC25A2, LIN7B, RCOR3, MYL12B, ANKRD30BL, ZNF385D, DNM3, SIX6, CHRNB2, EIF2B4, LRP10, ZNF579, ENKD1, TYW3, CKLF, FAXDC2, TNPO1, CCNL1,
ZNF670-ZNF695, VWDE, CBS, STBD1, PLGRKT, LDB3, MAGEE1, PER2, COL1A2, RGL3, S100A2, NEDD4, NSMAF, EMP1, ZNF581, EDA2R, SLC25A43, THAP11, EDEM1, SUCLG2, PPM1G, KCTD16, PPP6R1, STAU2, MEMO1,
SLX1B, GLB1, ZNF558, ADGRG1, GATA2, ZNF219, FAM217B, NCAM2, LGR4, IFITM3, PCDHB11, ABHD17B, KYAT3, LRP1B, RYBP, ZC3HAV1L, PPP1R1B, ZNF284, VWCE, POMZP3, LHX8, AARD, LEO1, UBE2NL, STEAP1,
WASF3, RTL5, CHMP4C, CCDC88A, NSA2, NCF2, RPL39L, STEAP2, ABHD12, UROS, REST, TMEM231, SLC4A7, ALDH7A1, S100A6, URI1, U2AF1L4, MFAP3L, RPL17-C18orf32, NPAS4, HIC1, ASIP, DVL3, FAM110D, XKR9,
NXNL2, GPR68, PPP1R9B, FANCL, NDUFS2, SIPA1, SVIL, OCA2, SLC13A3, CNTN5, SLC45A1, REEP6, RHEBL1, IFI44L, ANXA2R, NAA60, F8A3, CFAP206, ZNF550, PTGES, SOWAHC, BATF2, CALCA, MRPS6, GLTPD2,
AP2A1, NFATC4, EPHB3, ANKRD45, NLGN4X, ZNRF1, ERO1A, BOLA2-SMG1P6, DYRK1A, ISL1, NAP1L5, PCDHAC1, TMEM135, C11orf71, ZDHHC5, TBX10, ADAMTS6, PCYT1B, SDF4, R3HDM1, EMB, KCNQ2, UAP1, GRIA2, ITM2C,
TLX2, CCDC137, SMC6, PTGES3L-AARSD1, DSE, BGN, QPCT, ISYNA1, TRERF1, HSD17B14, PPP1R21, RHOBTB1, SPATA18, NPIPB3, IER5L, BCL3, MDK, PHF23, PFN4, DBI, CAMSAP2, CDC42BPB, SCN9A, GNAI1, AP1S1,
SHISA7, CFAP57, GSDME, RIDA, FBXO11, MAP3K12, TLX3, SYT5, CALR, ZNF773, ZNF83, TRPS1, DENND4C, LHX6, ATF5, CFAP221, RIBC1, HYAL1, FN3K, SMIM15, PCDHA4, DMAC1, MAPK6, BRIP1, FNDC3A,
PIK3CA, PHF14, PLCXD1, UBE2Z, SEPTIN5, BOK, POTEI, FBXL13, MAT2B, LIPA, RPL17, ACTA2, SS18, ATP8B3, PRRT1, CPT1C, PIGC, IFT81, PDGFRA, CYS1, RDH10, CCDC92B, PRELID3A, MYH15, CYB561,
NFYB, CLPX, ZNF599, PSMD2, GRHPR, ODR4, VWA1, NAA16, PTRHD1, KCNH2, CWC27, SBNO1, FLVCR1, P2RX6, SLC9B1, PPT1, ASB5, TXNL1, RIMS2, PCDHGA4, ENTPD8, GUF1, GOLM1, ANGPTL4, VSIG10L,
MAP7D2, KBTBD4, HYAL2, C5, NACC1, OSBPL5, MISO1, NFIC, TPM4, TMEM86B, COX20, NR2F1, SBK3, A2M, HSP90B1, ARK2N, CYP1B1, RESF1, ZSCAN5A, KLF14, ZNF140, FAM133A, KCNJ2, SLC15A3, DRAP1,
TWF1, USO1, TCF12, RCOR2, ATP5F1D, POLD4, PDGFB, RPS20, SLC5A3, HACE1, SLC5A5, LIAT1, DOCK7, TMEM60, PROB1, METAP2, THBS3, SNAI2, BAG2, SLC16A3, MTERF3, SLC25A40, ZNF285, CDK2AP1, RSC1A1,
PCDHGB6, NRK, C8orf58, SELENOT, JUNB, LEMD3, FOXN2, MAP1LC3B2, SHOX2, PDLIM7, PTPRS, GTF2E1, PCOLCE, ARMCX3, PLEKHO2, CEMIP2, C16orf86, FKBP11, CA14, PBK, C4orf36, DENND2B, ZNF385A, MRPL1, ERLEC1,
PRRT2, AP4M1, TFB2M, CABP1, PRKCG, PCDH9, GPD2, APOE, SGCB, RAB1A, HADHB, PRKAR1B, FIGNL2, M6PR, NEXMIF, SLC39A8, SUMF1, TYMS, MAP3K7CL, CASD1, SHC2, FGD1, GOLGA8S, LAG3, PABPC1L,
HNRNPUL2, ZNF436, CDK9, ZNF439, NOTCH1, SLC35B2, PPP1R3C, FKBP2, CGB7, ARL6IP6, UBE2N, ARL8B, H2AJ, ZNF415, FAM86B2, DUSP12, PCDHB12, SEMA5A, BHLHE40, TMEM70, ABI2, ZNF595, PCDHGA10, BZW1, SHKBP1,
ZNF786, PIK3C2A, TNFRSF12A, METTL9, ZC3H12C, MMRN1, ATG9B, NIBAN3, ZNF419, SLC10A4, OXER1, HSD17B11, NTAQ1, ACSL3, OR2AG2, TOP2B, ADGRB2, LIN28B, MT-ND4L, TCF4, AKR1C3, MAGEF1, ZBTB42, SIGIRR, ZNF516,
FCHO1, ZAR1, NLGN2, CPNE7, TMEM88, PIP5K1A, ASAP3, CIART, RIMS1, EFNA3, RNF6, MICA, XPO4, STRN3, ASPM, ARFGEF1, SLC9D1, TSEN15, PIK3R1, NPIPA5, SH3BP5L, NOL6, TCEA3, IGFN1, PFDN6,
PCDHGC5, SLC67A1, NYAP1, UACA, TIA1, ATXN7, DTX4, ACSF2, APC2, PRR19, ZNF114, KRT17, MEIS1, MSRB3, DCAF17, ANLN, MAP4K3, MEST, RABGAP1, PMS2, PDE4A, CBX1, GOLGA6L7, SWAP70, CAP2,
MEGF10, SOCS6, NOX4, FGFR1, LUM, USP12, ZFP91, PALM3, CNTNAP1, STAP2, PTPN2, SEC62, TADA3, BRMS1, METTL13, KLF16, RIC1, ARHGEF17, INAVA, SPP1, FAM228B, PLA2G4C, ZNF780B, SLC7A10, CMTM3,
ZNF480, PCDHA11, KDM4C, KIF27, LYL1, NDUFAF7, TWIST1, TBCB, HNRNPLL, NIPAL4, OSGIN1, RSL24D1, GRIN3A, ARID3A, XPR1, MIA2, HAT1, PIM1, UNC13A, SEPTIN7, PLIN5, TET2, JMJD1C, THY1, KBTBD2,
ZNF586, SKIL, NRBP1, ZNF596, ZNF418, ABCA1, GBA1, SLC11A2, TMED7, FSTL5, SHISAL2B, TFEC, ITPRIP, SPDYE11, TEX2, ZNF423, PCDHGB2, H2BC9, NAPEPLD, MAB21L2, SPOPL, ELF3, SH3BGR, ZFP36, PTH2,
RAB4B, ANGPTL1, PSMG2, FBN2, CTDSP2, ZNF609, ATP6V1G1, XKR7, VASP, TXNRD3, CDKN2D, B4GALNT1, SLC38A4, LRRC32, RILPL2, CTDSP1, CSF2RA, DGKI, EVA1B, TMPPE, BROX, GALNS, ICAM3, PIGX, SYNM,
ZNF766, EDEM3, SLC44A1, SPTSSA, H1-5, CLCF1, UBP1, ITSN1, SCN2A, BMPR2, RCBTB2, AKR1C2, TMEM35B, ZNF487, TOR3A, ARHGEF19, SPANXN2, ZC3H15, GPR183, RALGPS2, SNTB2, UQCRHL, PTGES3L, TMED2, MGMT,
OR10AD1, SYCP3, ZNF354A, SEPTIN9, CCND1, SLC38A6, LIF, IKBKE, UHMK1

Targets supported by RNA-Seq, qCLASH (2):
UBQLN1, KLHL42

Targets supported by qCLASH (2):
- H4C4 (H4 clustered histone 4)
- OBI1 (ORC ubiquitin ligase 1)
